Gene set: MP:0001417 decreased exploration in new environment
Species: Mus musculus
Database: Enrichr library MGI Mammalian Phenotype 2017
Set type: genes associated with a phenotype

Genes (82):
Adora2a, Adra1b, Agtr2, Als2, Apoe, App, Arhgef9, Arsg, Atp1a1, Atxn1, Atxn3, Bace1, Bdnf, Ca7, Cacna1c, Cadps2, Cav1, Chrd, CKMT1A, Cnr1, Cplx2, Cyp7a1, Disc1, Drd4, Ehmt1,
Ercc2, Esr2, Fam161a, Foxp2, Gria2, Gria4, Grid2, Grin2a, Grm1, Grm8, Gsk3b, Gtf2i, Hdc, Hipk2, Hprt1, Hrh1, Hsd17b1, Htr4, Igf2bp1, Isca1, Kcnb2, Kcnj11, Lrrn1, Lrrtm1, Maged1,
Man2b1, Map1b, Mapk8ip2, Myh1, Nav2, Notch3, Npy, Npy1r, Pde10a, Pitx3, Plat, Plaur, Ppt1, Prkn, Rgs7, Rorb, Rtn4r, Serpini1, Shank3, Slc12a6, Slc17a5, Slc6a4, Slc9a1, Sp4, Sppl3,
Sstr2, Tpgs2, Trib2, Trmt1l, Wfs1, Zdhhc8, Zmiz2
